Organism: Homo sapiens
Source: ChEA3, Enrichr query co-occurrence library
Content: the 300 genes that most often appear with the factor in gene lists submitted for enrichment analysis

Co-occurring genes (297):
PXDN, NCOA3, BHLHE40, HOOK2, PLPPR3, EGR1, MRTFA, JUNB, FOS, CDKN1A, ITM2C, JUN, PTP4A3, AURKB, PRKCSH, KLF4, NDRG1, CEBPB, TNS1, PKN1, SGK1, CELSR1, TRAF3, GSN, DDR2,
DUSP12, AHNAK, PLEC, SMIM29, TNS3, BCL3, RARA, LRIG1, DNPEP, CD82, ZFP36, NCOR2, DDIT4, NOTCH1, HHAT, HSPB1, GDF15, MYC, CD9, LMNA, CTDSP2, GATD3, TXNIP, ZFP36L1, DLEC1,
NR4A1, IRF8, TINAGL1, FKBP5, BTG2, CEBPD, HOOK1, EPAS1, SMAD3, GADD45B, NPPC, BCL6, RXRA, KLF6, TGM2, CD44, SOCS3, TGFBI, MAFB, IRS2, JUND, LAPTM5, KLF2, ID3, VEGFA,
ATF3, MEF2C, FOSL2, SULF2, SORL1, TSC22D3, LFNG, MEF2D, ABCA1, EFNA2, ANK1, MTSS1, CXCR4, VIM, RELB, SLC43A2, FOXO3, CKB, MELTF, MLF2, IRF1, FOXO1, LGALS3, DUSP6, RPS6KA1,
TNFAIP3, ZBTB7B, POLR1G, ADGRE5, CCND3, RHOB, PFKFB3, PREX1, CEBPA, NFATC1, TGFBR2, RUNX1, DPYSL2, MAFF, ATP2A3, ID2, SERPINB8, JUP, TGFB1, LONP1, ZFP36L2, CXXC5, PDPK1, SREBF1, NFIC,
EFHD2, ETS1, CD74, RALGDS, ZBTB16, LGALS1, ICAM1, NR3C1, PIGU, EGR2, FANCA, CSRP1, PRNP, IRF7, NFIX, FCGRT, TNFRSF1B, APOE, RASSF2, FLNB, HECA, DHRS3, PXMP2, MITF, MYH9,
NIBAN2, LSP1, COTL1, PRDM1, SMAD7, PPFIBP2, KLF9, ZFHX3, NFATC2, CAPG, TOX4, STAT1, ADAP1, CTSD, GRN, NFIA, CCND1, TCF7L1, PRKCD, TNFAIP2, LITAF, PIK3CD, ABCG1, NAPSA, TNIP1,
TRIB1, SEMA4D, MTCH1, STAT3, C1D, PGAP3, ID1, CXXC1, FGFR1, MAF, CTSH, SDC4, TSC22D4, RORA, KCTD12, IER3, ARAP1, ETS2, BMF, PHC2, ACSL1, ZC3H12A, PTPRJ, NFKBIA, RAB31,
STAT6, TGIF1, CSRNP1, LPAR1, ATXN1, TCF7L2, HMOX1, TLE3, TJP2, EHD1, TRIM8, PADI2, MXI1, STK10, NINJ1, FTH1, RGS3, IFI30, CSTB, PTK2B, ST6GAL1, ZEB2, MGLL, ARID5B, MKNK2,
ZMIZ1, STAT5A, SLC29A1, CBFA2T3, NFIB, SLCO3A1, IRF2BP2, MYO1F, C3, NFIL3, KLF10, PMEPA1, RCSD1, INPP5D, HIVEP3, UNC5B, SLC16A3, FAM53B, FRMD4B, NAV2, RHOG, TMCC3, ARHGAP45, COL1A1, SPI1,
SVIL, ARID3A, CA2, LYN, PTPN6, ZCCHC24, MT2A, CDC42EP4, GSE1, GLUL, ZNF467, RREB1, TAGLN2, RUNX3, DYSF, GADD45G, RETREG1, ADAMTSL4, EPHA2, UNC93B1, RGS2, RIN2, KLF13, SLC7A5, CST3,
SIRPA, DDR1, ISG20, ZYX, KIFC3, SYK, NIBAN1, ITGB2, PIK3R1, TIMP2, SYNGR2, CDC42EP1, RBM38, BACH2, FAM20C, CDKN1C, PIK3IP1, CREB5, FLI1, RUNX2, BIN1, HMGA1

Transcription factor: TFEB (transcription factor EB)
